Organism: Homo sapiens
Source: miEAA, GO Annotations indirect mature

microRNAs (27):
hsa-miR-632, hsa-miR-129-2-3p, hsa-miR-484, hsa-miR-6875-3p, hsa-miR-5006-3p, hsa-miR-527, hsa-miR-4288, hsa-miR-3145-5p, hsa-miR-5088-3p, hsa-miR-193b-3p, hsa-miR-4755-5p, hsa-miR-633, hsa-miR-5583-3p, hsa-miR-149-5p, hsa-miR-6886-3p, hsa-miR-4778-3p, hsa-miR-518a-5p, hsa-miR-6832-3p, hsa-miR-211-5p, hsa-miR-129-1-3p, hsa-miR-183-5p, hsa-miR-623, hsa-miR-4771, hsa-miR-519d-5p, hsa-miR-204-5p,
hsa-miR-5584-3p, hsa-miR-885-5p

microRNA set: protein localization to kinetochore involved in kinetochore assembly (GO:1903394)
